GO term: regulation of vascular endothelial growth factor signaling pathway
Species: Macaca mulatta
Database: Gene Ontology annotations
Description: Any process that modulates the frequency, rate or extent of vascular endothelial growth factor signaling pathway.
Identifier: GO:1900746
Synonyms: regulation of vascular endothelial growth factor signalling pathway; regulation of VEGF signaling; regulation of VEGF-activated signaling pathway
Parent terms: is a regulation of signal transduction; is a regulation of cellular response to vascular endothelial growth factor stimulus
Regulates: regulates vascular endothelial growth factor signaling pathway
Child terms with annotated genes: negative regulation of vascular endothelial growth factor signaling pathway (8); positive regulation of vascular endothelial growth factor signaling pathway (13)
Aspect: biological process
Evidence codes: IBA biological aspect of ancestor; IEA electronic annotation

Genes annotated directly (2):
- DLL1 (delta like canonical Notch ligand 1): involved in, IEA
- CD63 (CD63 molecule): involved in, IBA; IEA

Further genes annotated to more specific terms (21):
ITGB1, EMILIN1, HRG, JCAD, SMOC2, CCBE1, ITGB3, ROBO1, ITGA5, PIK3CB, ANGPT1, GREM1, NR2F2, VEGFA, SPRY2, DAB2IP, ADAMTS3, PROX1, ADGRG1, VTN, SEMA6A
